ANKZF1 (ankyrin repeat and zinc finger peptidyl tRNA hydrolase 1)
Homo sapiens, ChEA3, Enrichr query co-occurrence library

Content: the 300 genes that most often appear with the factor in gene lists submitted for enrichment analysis

Co-occurring genes (299):
HOOK2, PDPK1, BHLHE40, DDIT4, NCOA3, VEGFA, NDRG1, TXNIP, COLEC11, CCNG2, PXDN, SLC2A1, KDM3A, BNIP3, EGR1, ALDOC, MXI1, PNRC1, P4HA1, LRIG1, BNIP3L, ENO2, ITM2C, GNPDA1, HOOK1,
PFKFB3, POLR1G, TSC22D3, SLC2A3, JUNB, KLHL24, EPRS1, ADM, INSIG1, LENG8, CTDSP2, WSB1, AURKB, CALCOCO1, CDKN1A, BTG1, ATF3, FOS, JUN, ALDOA, AP1G2, PPFIA4, CIRBP, KDM4B, CCNL2,
ARRDC3, PGK1, VLDLR, LDHA, DNPEP, DNAJB2, IRS2, RSRP1, AHNAK, RNF138, TNFAIP3, PKM, PDCD4, FLNB, OGT, PIK3IP1, PFKFB4, P4HA2, GBE1, PRNP, DDOST, TCP11L2, DDIT3, BCL6, PNISR,
SLC38A1, FAM162A, KDM5B, PRKCSH, ABTB1, DUSP6, PGAP3, TNIP1, INSIG2, EGLN3, ABCB6, IER3, IVNS1ABP, YPEL3, DDR2, ANGPTL4, AK4, GLUL, GAPDH, AKAP8L, ULK1, PBXIP1, RBM5, ACSS2, SLC16A3,
MKNK2, HNRNPU, ZNF692, RGS2, STC2, MCM2, ZMYND8, PHF21A, FAM193B, HMGCS1, SMIM29, TRIB3, MAPK8IP3, PKN1, DPYSL2, ABLIM1, TUBA4A, SERPINB8, ZFP36, NLRP4, CDK5RAP3, DUSP12, PTP4A3, MYCBP2, CHD6,
HECA, FOSL2, COQ8A, GDF15, MAFF, CREBRF, ASNS, HERPUD1, ABCC5, RHOB, YPEL5, TRAF3, FN1, EGLN1, STAT2, NEAT1, CELSR1, TPI1, BTG2, ANKRD37, ING4, SOAT2, CHD2, JUND, CEBPB,
KDM7A, ATG16L2, CXCR4, RORA, ATG9A, HHAT, PPP1R15A, PIGU, NFIL3, GYS1, FDFT1, CITED2, HBP1, ZNF395, ARID5A, H1-0, GABARAPL1, NAMPT, GRN, TGIF1, TNS1, FANCA, LDLR, HILPDA, ISG20,
PLPPR3, RALGDS, ERRFI1, DHCR7, ZFP36L1, VSIG2, PFKP, SRRM2, LONP1, HDAC5, C1D, EZH2, EIF4A2, PITRM1, LSS, AHSA2P, MRPS7, SOX4, RGL2, STAT1, DNAJB9, FKBP5, HMOX1, ABCA7, HYAL1,
FOXO3, KLF6, NEURL1, KDM6B, EIF4EBP1, POLR1B, ZNF292, SREBF1, ADD3, MALAT1, SESN1, SRSF5, ATOSA, KLF4, HMGB2, PLXNA3, YPEL2, IDI1, PFKL, LUC7L3, LMBR1L, ENO1, ARID5B, MXD1, ICAM1,
XBP1P1, SQSTM1, CKB, CD44, MLF2, DGKA, H1-2, EFNA2, CLK2, MIB2, MICAL1, NABP1, CTDSP1, ITGA6, ORAI3, MAP4K4, MELTF, FBXO32, HCRT, MRTFA, SESN2, JUP, ATXN1, ATF4, TUBA1A,
TM7SF2, SLC7A5, CLK3, GADD45B, PCMTD1, BMF, DMTF1, IER2, ARHGAP45, PCK2, EFNA1, POFUT4, ANXA2, SGK1, PGF, SRCAP, DDX17, NCOR2, HSPA5, NKTR, HSPA8, P4HB, CSAD, THBS1, PIK3R1,
TSC22D1, ABHD4, YEATS2, BRD2, SYNE2, GSN, LRRFIP1, ABCA1, CHEK2, STC1, LUC7L, LPIN1, DST, IRF2BP2, CBX7, THBS3, AGRN, ITPR1, SNRNP70, CHD3, NFKBIA, NEDD4L, SERPINE2, TINAGL1
